# increased skin tumor incidence

Organism: Mus musculus (genes given as human orthologs)
Source: Harmonizome dataset MPO Gene-Phenotype Associations
Set type: phenotype
Association: gene-phenotype associations from phenotyping studies of knockout mice
Measurement: association by various assays depending on phenotype

greater than the expected number of neoplasms in the skin tissue usually in the form of a distinct mass, in a specific population in a given time period (Mammalian Phenotype Ontology, MP_0010300)

Genes (41):
PAQR3 CYLD KRT14 CDK11A PRKCH CHUK ERRFI1 POLH PPARD NQO2 CDKN2A TNFRSF1B EAF2 GSTP1 PRKCA ERCC2 CDKN1A MAPKAPK5 RNF8 TNK1 CD34 MSH2 POLD1 SFN PTCH1
RINT1 MLH1 PLCD1 ATP2A2 TP53 TOM1L2 AURKB EGR1 NQO1 KRT9 MSH6 TNFRSF1A KRAS ATP2C1 XPA GRM1

Link: http://www.informatics.jax.org/searches/Phat.cgi?id=MP:0010300
